microRNA set: LAMA3
Species: Homo sapiens
Database: miEAA, NPInter mature

microRNAs (66):
- hsa-miR-1-3p
- hsa-miR-106a-3p
- hsa-miR-106b-3p
- hsa-miR-125b-2-3p
- hsa-miR-1279
- hsa-miR-1305
- hsa-miR-142-3p
- hsa-miR-17-3p
- hsa-miR-186-3p
- hsa-miR-206
- hsa-miR-20a-3p
- hsa-miR-20b-3p
- hsa-miR-2116-3p
- hsa-miR-218-1-3p
- hsa-miR-26a-1-3p
- hsa-miR-26a-2-3p
- hsa-miR-302a-3p
- hsa-miR-302b-3p
- hsa-miR-302c-3p
- hsa-miR-302d-3p
- hsa-miR-302e
- hsa-miR-3143
- hsa-miR-3145-3p
- hsa-miR-3148
- hsa-miR-3163
- hsa-miR-3190-5p
- hsa-miR-335-3p
- hsa-miR-33a-3p
- hsa-miR-362-3p
- hsa-miR-372-3p
- hsa-miR-373-3p
- hsa-miR-374a-3p
- hsa-miR-374b-3p
- hsa-miR-409-3p
- hsa-miR-4307
- hsa-miR-488-3p
- hsa-miR-500a-3p
- hsa-miR-500b-5p
- hsa-miR-501-3p
- hsa-miR-512-3p
- hsa-miR-519a-3p
- hsa-miR-519b-3p
- hsa-miR-519c-3p
- hsa-miR-519d-3p
- hsa-miR-520a-3p
- hsa-miR-520b-3p
- hsa-miR-520c-3p
- hsa-miR-520d-3p
- hsa-miR-520e-3p
- hsa-miR-520f-3p
- hsa-miR-520g-3p
- hsa-miR-520h
- hsa-miR-526b-3p
- hsa-miR-548k
- hsa-miR-548l
- hsa-miR-548t-5p
- hsa-miR-561-3p
- hsa-miR-586
- hsa-miR-587
- hsa-miR-590-3p
- hsa-miR-613
- hsa-miR-630
- hsa-miR-636
- hsa-miR-875-3p
- hsa-miR-93-3p
- hsa-miR-944
